cholate-CoA ligase activity
Macaca mulatta, Gene Ontology annotations

Catalysis of the reactions: (1) ATP + cholate + CoA = AMP + diphosphate + choloyl-CoA and (2) ATP + (25R)-3alpha,7alpha,12alpha-trihydroxy-5beta-cholestan-26-oate + CoA = AMP + diphosphate + (25R)-3alpha,7alpha,12alpha-trihydroxy-5beta-cholestanoyl-CoA. This reaction is the first step in the conjugation of bile acids with amino acids, converting bile acids into their acyl-CoA thioesters. Chenodeoxycholate, deoxycholate, lithocholate and trihydroxycoprostanoate can also act as substrates.

Identifier: GO:0047747
Synonyms: 3-alpha,7-alpha,12-alpha-trihydroxy-5-beta-cholestanate-CoA ligase activity
Parent terms: is a CoA-ligase activity
Aspect: molecular function
Evidence codes: IEA electronic annotation

Genes annotated directly (1):
- SLC27A5 (solute carrier family 27 member 5): enables, IEA
